C-X-C motif chemokine 2 (CXCL2)
Therapeutic Target Database, clinical trial target

Gene: CXCL2
Synonyms: SCYB2; Macrophage inflammatory protein 2-alpha; MIP2A; MIP2-alpha; Growth-regulated protein beta; Growth regulatedprotein beta; Gro-beta; GROB; GRO2
Class: Cytokine: CXC chemokine
Function: Hematoregulatory chemokine, which, in vitro, suppresses hematopoietic progenitor cell proliferation. GRO-beta(5-73) shows a highly enhanced hematopoietic activity. Produced by activated monocytes and neutrophils and expressed at sites of inflammation.

Drugs by highest clinical status
Phase 3: Laquinamod (modulator)
